# PMC6358228 F1

Organism: Homo sapiens
Source: Enrichr library PFOCR Pathways 2023
Set type: genes read from a pathway figure of a published paper
Resource: https://pfocr.wikipathways.org/

Genes (10):
PCSK1 CPE CSHL1 TGFB1 PRL TRH GHRH PCSK2 GH VEGFA

Study: PMC6358228
